Transcription factor: FOSL1 (FOS like 1, AP-1 transcription factor subunit)
Species: Homo sapiens
Database: ChEA3 tissue library, retina
Content: genes co-expressed with the factor in samples of this tissue

Co-expressed genes (300):
MT1E, STEAP1, C12orf75, PHLDA2, NKX2-5, GPR176, UCN2, PLEKHN1, IFNWP19, NRGN, NIBAN2, DRAP1, CKLF-CMTM1, CITED2, VAMP5, IFNE, TOMM34, ANXA2, AXL, FHL2, S100A16, TNFRSF12A, WBP1LP2, RPS9P1, CFL1,
NHERF2, CCDC85B, FHOD1, AMIGO2, LRRC8E, BMAL2, PTGER4, FOXC2, RRS1, GLIPR1, STK17A, ULBP2, FOXM1, INHBA, RECQL, YY2, STEAP1B, FADD, RASA3, CFAP45, MLPH, EMP3, RIN1, MSRB3, STAT6,
ADK, NMT2, GSTO1, VEGFC, RP11-598D12.4, ANO10, CORO1C, HMGA1, SZRD1, RP11-1070B7.2, TMEM71, TWIST1, TWIST2, ERLIN1, FLOT1, STC2, HYI, CBR3, SERPINB8, CDC42EP3, RAB35, BATF3, AC010878.3, S100A3, ARPC1B,
TOR4A, TXNRD1, NT5E, MYOF, CD59, ATP8B1, ANTXR2, PPP1R14B, IKBKE, GREM1, RPL29P19, CD151, REXO2, CLCF1, ITPKA, PLIN3, KLF2, CPNE7, ASB1, PPM1F, DYNLT4, BAG3, PDCD1LG2, VPS26A, LGALS1,
TAGLN2, FST, ADAMTSL1, QSOX1, GLRX3, AVEN, MT2A, NKX3-2, WNT5B, STBD1, SDC1, ANKRD1, FRMD6, CEP55, AP1S1, SH2B3, EIF5A, RPSAP52, EVA1A, TFDP1, SFRP1, TK1, TGFB1I1, GS1-393G12.13, LMNA,
CALHM2, AC098614.2, FOXD1, ALX1, TLR4, C11orf68, GBP3, RP11-864G5.1, IGFBP6, PLCB3, SH3BP4, CAP1, TMEM233, TAX1BP3, RP11-321N4.5, CCDC71L, VASP, UAP1, MSN, BAX, RAB43, GNAI2, CDKN2A, ELK3, TUBB6,
NACC1, CCM2, PCED1B, HCG4P7, IKBKGP1, DUX4L9, MBNL1, NAT1, FXYD5, CAPN2, CMTM7, PDLIM7, ARPC4, FLNA, CSPG4, CCBE1, KCNIP3, RPSAP9, ANXA1, GLTP, TPM4, DTYMK, ACTR3, CMKLR2, RGS4,
HTATSF1P2, CLIC1, IKBIP, TRIM6-TRIM34, ARHGAP18, EVI2A, HSF2BP, POLR2L, FCRLB, NPM1P9, EFHD2, FAS, RALB, CTXN1, STEAP3, ILK, IRAK1, SLC22A4, CCN1, CTB-60B18.15, CPA3, CGB8, UGCG, ADAT3, GINS4,
TXN, RAP1B, ARHGEF1, CDH13, NMI, RP11-686D22.3, FOXA1, GAS6, DNMBP, SERINC2, TMEM171, TRIM8, SHMT2, RHBDF1, DCBLD1, CD58, AC093616.4, SLC26A4, CPOX, SERPINE1, PSMD2, LMO7, CDKN3, FMNL1, SAE1,
ANXA7, TNIP2, MAP7D3, PCNPP3, DLC1, ARPC5L, THOC6, SMAGP, PALM2AKAP2, MYL6, PABPC4, FAH, DYSF, IFNA1, TNS2, LMNB2, RPS6KA4, CTTN, CAVIN1, NQO1, CCDC190, MRPL51, POGLUT3, SRPX, TLN1,
MAP2K3, TNFRSF1A, ADISSP, IKBKG, PMAIP1, SRSF9P1, PPRC1, ADM5, PSMD4P1, HERC4, PLAUR, PRR11, ISG15, WNK4, CAPN15, C1QTNF2, GJD3, VCL, RP2, PPP1R18, IER5, ARPC1A, ARTN, ACTN4, PTX3,
RP11-5A19.5, ALYREF, CKAP4, ITGA3, ALG1L6P, SH3RF1, HDAC7, CREB3L2, CATSPERQ, CTD-2033A16.2, ITGA5, RPSAP5, PLS3, SLC25A3, RGS3, RARG, BRI3, MEMO1P1, PVR, HPS6, EIF6, SLC2A4RG, FBXL8, SLC20A1, CCDC9B
